Organism: Homo sapiens
Source: Harmonizome dataset GDSC Cell Line Gene Expression Profiles
Set type: cell line
Association: gene-cell line associations by differential expression of gene across cell lines
Measurement: gene expression by microarray

High expression (177):
TRRAP, NR1H3, SMURF1, COQ2, ARPC1A, OSBPL1A, SLC15A1, NHERF4, DOCK5, LMTK2, IGFBP1, GNE, FMO5, TTC12, LGALS2, MVP, PCOTH, CLIP2, DPY19L1, CARHSP1, RHBDF1, VNN1, MSLN, ASL, MGAT4B,
TNFSF15, RIN1, CYP3A5, SLC2A6, GCNT3, KIAA0040, SLC39A4, NR1I2, PRODH2, OR7E37P, TUBAL3, PRR13, UBE2I, CDHR2, CHST4, CHMP2B, ITPRID2, SULT1A1, CYB5B, DIAPH2-AS1, GPER1, MYO1A, THOC6, PRSS21, UPK3B,
MSRA, CIDEC, SLC25A13, ELOB, EFNB1, TMEM176A, LRRC1, MPG, PDLIM5, NTSR1, CDH17, TMEM176B, ROCK2, PRSS3, SLC20A1, C4BPB, ARRB1, PCDH7, AGPAT2, PGAP6, ABCG2, CDC42EP2, CAPN5, IL22RA1, ALPG,
PCSK5, TMEM127, BCAP31, SKAP2, GUK1, TSPAN15, VPS35, RALGPS2, NR0B2, TMBIM4, TMC7, ATP9A, C1GALT1, MRPL28, CNGA1, INPP1, PTGES2, FBP1, ATP13A2, PROC, GPA33, TST, USH1C, PLA2R1, CLTA,
PMM2, CEACAM6, TJP3, ALAS1, PKN2, OPTN, SIGIRR, SLC6A20, STAT6, DTX2, SEMA4G, SLC52A2, RNPEPL1, TM4SF20, GALC, SULT1A2, FLJ42627, EPS8L3, TUBGCP2, RAMP1, IL20RA, TSPAN8, KLK11, CALML4, TRIM31,
SPAG1, ALOX5, ANXA13, DOK4, MMP7, PLPP2, BCL10, CDHR5, PLAC8, CNNM3, MIPEP, DPP4, BLOC1S1, TMC5, VCAN, STX4, KLK10, ACSL5, TGFBR2, BTRC, NOS3, ABCC6, GRTP1, ATG16L1, ABHD2,
ACF, BMP4, PHLPP2, TEP1, APOBEC1, DECR2, FEZ2, CCDC6, S100A4, MAOB, GALE, TFF2, FBXO24, ADAP1, SERINC5, MTMR11, PTGIS, KIR2DL1, PLIN3, SH2D4A, SNAPC2, GREB1L, TCF7L2, TM4SF4, THOC2,
SLC5A3, KCNK1

Low expression (163):
SLC39A8, SLC5A4, RAB33B, ZNF197, ZFP30, DNAJC12, SENP5, RCL1, UBE2L6, LRRN3, ZNF43, COXFA4L2, LMAN1, ERO1B, CEP63, CDC42EP3, SETMAR, USP6, MATN2, TLK2, OGFRL1, RNF24, DHX38, SNRPN, LDHB,
ZNF507, MAP2K4, ZNF230, RAB11B, GALNT3, G6PC2, TUBA3C, NEU1, MYO5A, MOAP1, PDGFD, ZBTB10, MIS12, PHGDH, EPX, DNAH3, ARL4D, TUT4, AGPAT4, PIK3R5, OTUB2, SH3GL3, ZNF606, PPP1R3C, EIF4A2,
TUBGCP4, IL2RA, ZNF614, GPR37, MKRN3, SH2D3C, UAP1L1, BTN2A2, NUS1P3, FAM117A, FLT3LG, PDGFC, SMARCA1, SNX4, OSBPL11, VIPR2, SLC1A4, GLO1, MTMR4, INSR, IL2, MTSS1, ZNF444, SCAPER, TNFSF4,
CHSY1, YY2, NEURL1, H4C2, GRP, MYL6B, LYRM4, RFC1, SEMA4F, KCNK12, ZNF222, RFK, DVL3, MMP9, MEX3C, GREM1, NCALD, EPHA5, SIM1, ARMC6, DSE, TM6SF1, GALNT10, EXD2, TSPAN12,
THAP3, FCGR3B, TUSC3, PPT1, CDH6, CPOX, RFPL3S, ZNF141, GPT, UBE2M, AGK, IL26, ZNF79, CWC25, KRT9, TSSK2, AASS, PRLR, ITPR1, TRIM10, TBCCD1, PSG9, FMO2, INVS, SALL2,
ACHE, MR1, SOAT1, ALDH1L1, ZRSR2, MAPK14, RCN2, SERBP1, RMST, AKR1B1, TLE4, RAB6B, HOXD3, ADGRB3, CCSER2, SLC6A16, TRIAP1, SLC30A3, CRELD1, PKD2L2, ZKSCAN7, ZNF85, GLUL, GPR85, H2AC16,
SEMG1, SLC43A1, ZNF586, ZNF460, WHR1, DTNB, PIP4K2B, MDM2, TNNT1, HCAR3, SLC45A2, GCLM, KIR2DS3

Gene set: AsPC-1
